Organism: Rattus norvegicus
Source: MSigDB C2, Enrichment Map gene sets
Note: members projected from human orthologs

Genes (7):
- Hdac1 (histone deacetylase 1)
- Hdac4 (histone deacetylase 4)
- Mdm2 (MDM2 proto-oncogene)
- Pias1 (protein inhibitor of activated STAT, 1)
- Pias2 (protein inhibitor of activated STAT, 2)
- Ran (RAN, member RAS oncogene family)
- Ranbp2 (RAN binding protein 2)

Pathway: BIOCARTA_RANBP2_PATHWAY
